Organism: Xenopus tropicalis
Source: Gene Ontology annotations
Aspect: cellular component
Evidence codes: IBA biological aspect of ancestor; IEA electronic annotation; ISS sequence or structural similarity

Genes annotated directly (1):
- pi4k2a (phosphatidylinositol 4-kinase type 2 alpha): located in, ISS; IEA

Genes annotated directly: located in, IEA (14):
- adcy8 (adenylate cyclase 8 (brain))
- fmr1 (fragile X messenger ribonucleoprotein 1)
- gad2 (glutamate decarboxylase 2)
- kctd12 (potassium channel tetramerization domain containing 12)
- kctd16 (potassium channel tetramerization domain containing 16)
- kctd8 (potassium channel tetramerization domain containing 8)
- lrfn3 (leucine rich repeat and fibronectin type III domain containing 3)
- nrxn2 (neurexin 2)
- pcdh8 (protocadherin 8)
- pcdh8.2 (protocadherin 8, gene 2)
- pcdh8l (protocadherin-8-like)
- slc5a7 (solute carrier family 5 (sodium/choline cotransporter), member 7)
- syt7 (synaptotagmin 7)
- tenm2 (teneurin transmembrane protein 2)

Genes annotated directly: located in, IEA | is active in, IBA (5):
grik4, grik5, kcnc2, kcnc4, LOC100497714

Genes annotated directly: is active in, IBA (23):
slc6a2 drd2 grik2 efnb2 rab3gap2 rims2 efnb1 unc13c rims1 unc13b adam23 LOC116410227 cadm3 igsf21 grik3 adgrl1 kcnc1 efnb3 unc13a LOC100498645 grik1 XB5962542 rims3

Further genes annotated to more specific terms (11):
nrxn1, nrxn3, ntm, otof, picalm, picalml, snap91, stx1b, stx2, XB5843935, znf385b

GO term: presynaptic membrane
A specialized area of membrane of the axon terminal that faces the plasma membrane of the neuron or muscle fiber with which the axon terminal establishes a synaptic junction; many synaptic junctions exhibit structural presynaptic characteristics, such as conical, electron-dense internal protrusions, that distinguish it from the remainder of the axon plasma membrane.
Identifier: GO:0042734
Synonyms: pre-synaptic membrane; presynaptic plasma membrane
Parent terms: is a synaptic membrane; part of presynapse
Child terms with annotated genes: presynaptic active zone membrane (12); presynaptic endocytic zone membrane (3); extrinsic component of presynaptic membrane (3)
